Organism: Homo sapiens
Source: Enrichr library Orphanet Augmented 2021
Set type: genes associated with a disease
Resource: http://www.orphadata.org/

Genes (101):
CCT3 NME2 MANF ERG28 POLD2 CCDC86 MRPS2 FKBPL TIMM10 STOML2 DHCR7 EIF6 MRPL58 MRPL27 PSMB2 AHCY CENPW TUBG1 TMEM147 SHMT2 CDK4 JAGN1 POC1A PRDX1 FDPS
PRMT5 DOLK PSMD14 CCT7 MTCH2 TIMM23 PSMB5 MRPL14 NHP2 NDUFAF2 MRTO4 SNRPC NDUFA8 VPS25 MDH2 MRPL17 MCAT GAR1 RRP9 HSD17B10 PDZD11 ALG3 FDX2 MRPL11 PHB1
PSMC3 NPM3 RTCB PPIL1 PPIA NME1 MPV17L2 SAE1 CSTF2 PSMB7 DCTPP1 PRDX4 DPP3 MRPL37 CIAPIN1 PA2G4 RPL26L1 KRT10-AS1 MVK MRPL15 ACAT2 MRPL45 CCT4 MRPL51 SLC25A5
TUFM LRRC42 PSMB6 RAN TOMM34 METTL1 CHCHD4 DRG1 ERAL1 YIF1A PDIA6 CCDC51 FH EBP ILF2 BYSL RPP40 SQLE MRPL36 EIF3I NSDHL PSMD8 POP7 EBNA1BP2 CCT5
ZNF593

Set: CHILD syndrome ORPHA:139
